# response to lithium ion (GO:0010226)

Organism: Homo sapiens
Source: miEAA, GO Annotations indirect mature

microRNAs (12):
hsa-miR-129-5p, hsa-miR-1976, hsa-miR-3672, hsa-miR-4421, hsa-miR-4524a-3p, hsa-miR-4797-5p, hsa-miR-484, hsa-miR-5007-5p, hsa-miR-5699-3p, hsa-miR-6748-3p, hsa-miR-6864-3p, hsa-miR-8055
